GO term: GMP reductase activity
Species: Xenopus laevis
Database: Gene Ontology annotations
Description: Catalysis of the reaction: IMP + NADP+ + NH4 = GMP + 2 H+ + NADPH.
Identifier: GO:0003920
Parent terms: is a oxidoreductase activity, acting on other nitrogenous compounds as donors, with NAD or NADP as acceptor
Aspect: molecular function
Evidence codes: IEA electronic annotation

Genes annotated directly (2):
- gmpr.L (guanosine monophosphate reductase L homeolog): enables, IEA
- gmpr2.S (guanosine monophosphate reductase 2 S homeolog): enables, IEA
